Organism: Homo sapiens
Source: Enrichr library lncHUB lncRNA Co-Expression
Set type: genes whose expression correlates most with the named gene across public RNA-seq samples
Resource: https://amp.pharm.mssm.edu/lnchub/

Genes (100):
ANKRD30BL, ASB18, ATP5F1D, BCL2L2-PABPN1, BRICD5, C10orf67, C20orf203, CAPN12, CATSPER4, CBLL2, CD160, CHRNE, CMTM1, CRX, CST8, CYLC2, DAND5, DAOA, DEFB105A, DEFB118, DEPDC4, DKKL1, EBF1, EVA1B, EXD1,
FAM221B, FGF23, GALNTL5, GJD4, GLT6D1, GOLGA6A, GOLGA6B, GOLGA6C, GOLGA6D, GOLGA6L2, GOLGA8F, GOLGA8G, GSTT4, IL23R, KCNJ14, KIR3DX1, LENG1, LENG9, LYPD4, METTL26, MINAR2, MIP, MSANTD1, NCR1, NEK5,
NFILZ, NTMT2, OR10K1, OR10K2, OR2AT4, OR2B3, OR4K2, OR5A1, OR5AP2, OR5C1, OR5W2, OR6C65, OR6S1, OR7A17, OR8K1, OR9Q1, P2RY11, PCDHB1, PDZD7, PPP5D1P, PROP1, PRSS37, RAD9A, RAMP2, RBMX2,
SCLT1, SEC14L3, SHOX, SKIDA1, SLC19A4P, SLC35G3, SLC35G4, SLC35G5, SPATA3, SPATA31D4, SPATA4, SREK1IP1, STPG2, TAAR5, TEKTL1, TEX51, TEX54, TMEM225, TMEM271, TMPRSS12, TRIM64C, TRIM75, UBE3D, UBXN11, ZIM3

Set: LINC02214
